Organism: Homo sapiens
Source: miEAA, miRPathDB GO Biological process mature

microRNAs (1):
hsa-miR-1-3p

microRNA set: toll-like receptor 3 signaling pathway
